Organism: Homo sapiens
Source: miEAA, NPInter mature

microRNAs (13):
hsa-miR-365b-3p, hsa-miR-4458, hsa-miR-520d-5p, hsa-miR-4500, hsa-miR-199a-5p, hsa-miR-299-3p, hsa-miR-876-5p, hsa-miR-139-3p, hsa-miR-3167, hsa-miR-365a-3p, hsa-miR-186-3p, hsa-miR-532-3p, hsa-miR-199b-5p

microRNA set: RP11-758M4.4
